# PMC3243091__F2

Organism: Homo sapiens
Source: Harmonizome dataset PFOCR Pathway Figure Associations 2023
Set type: pathway

Molecular control of palatal shelf growth and patterning (Pathway Figure Optical Character Recognition, )

Genes (15):
BMPR1A, FGF10, BARX1, MN1, FGF7, TBX22, EPHB2, OSR2, SHH, BMP4, EPHB3, EFNB1, SHOX2, MEOX2, MSX1

Study: PMC3243091
Link: https://pfocr.wikipathways.org/figures/PMC3243091__F2.html
